Organism: Homo sapiens
Source: miEAA, NPInter mature

microRNAs (20):
hsa-miR-106a-3p, hsa-miR-106b-3p, hsa-miR-130a-3p, hsa-miR-130b-3p, hsa-miR-192-3p, hsa-miR-19b-1-5p, hsa-miR-20b-3p, hsa-miR-215-5p, hsa-miR-301a-3p, hsa-miR-301b-3p, hsa-miR-33a-3p, hsa-miR-33b-3p, hsa-miR-3666, hsa-miR-374a-3p, hsa-miR-374b-3p, hsa-miR-4295, hsa-miR-454-3p, hsa-miR-519d-3p, hsa-miR-526b-3p, hsa-miR-93-3p

microRNA set: SLIRP
